Organism: Rattus norvegicus
Source: miEAA, GO Annotations indirect mature

microRNAs (26):
- rno-let-7d-3p
- rno-miR-128-3p
- rno-miR-132-3p
- rno-miR-139-5p
- rno-miR-146a-5p
- rno-miR-150-5p
- rno-miR-181a-5p
- rno-miR-181b-5p
- rno-miR-200a-3p
- rno-miR-21-3p
- rno-miR-23a-3p
- rno-miR-23b-3p
- rno-miR-24-3p
- rno-miR-290
- rno-miR-298-5p
- rno-miR-29a-3p
- rno-miR-29b-3p
- rno-miR-29c-3p
- rno-miR-30a-5p
- rno-miR-324-5p
- rno-miR-328a-3p
- rno-miR-342-3p
- rno-miR-34a-5p
- rno-miR-382-5p
- rno-miR-497-5p
- rno-miR-93-5p

microRNA set: presynaptic membrane (GO:0042734)
